glycerol-3-phosphate catabolic process
Candida tropicalis MYA-3404, Gene Ontology annotations

The chemical reactions and pathways resulting in the breakdown of glycerol-3-phosphate, a phosphoric monoester of glycerol.

Identifier: GO:0046168
Synonyms: glycerol-3-phosphate breakdown; glycerol-3-phosphate catabolism; glycerol-3-phosphate degradation
Parent terms: is a glycerol-3-phosphate metabolic process; is a organophosphate catabolic process; is a carbohydrate derivative catabolic process
Aspect: biological process
Evidence codes: IEA electronic annotation

Genes annotated directly (2):
- GPD1 (glycerol-3-phosphate dehydrogenase (NAD(+))): acts upstream of or within, IEA
- GPD2 (Gpd2p): acts upstream of or within, IEA
